Organism: Homo sapiens
Source: Harmonizome dataset DISEASES Text-mining Gene-Disease Association Evidence Scores
Set type: disease
Association: gene-disease associations from automated text-mining of biomedical literature
Measurement: association by text-mining

Genes (15):
- IGHV1-2 (immunoglobulin heavy variable 1-2)
- CD3E (CD3 epsilon subunit of T-cell receptor complex)
- CD72 (CD72 molecule)
- TRAC (T cell receptor alpha constant)
- SIL1 (SIL1 nucleotide exchange factor)
- TXNL4B (thioredoxin like 4B)
- CD79A (CD79a molecule)
- ITGAE (integrin subunit alpha E)
- NR0B1 (nuclear receptor subfamily 0 group B member 1)
- CBLIF (cobalamin binding intrinsic factor)
- CD22 (CD22 molecule)
- MSH6 (mutS homolog 6)
- CD7 (CD7 molecule)
- MSH2 (mutS homolog 2)
- CD40 (CD40 molecule)

Gene set: small intestine lymphoma
